Organism: Homo sapiens
Source: miEAA, MNDR precursor

microRNAs (18):
- hsa-mir-1180
- hsa-mir-1236
- hsa-mir-1247
- hsa-mir-1287
- hsa-mir-511
- hsa-mir-545
- hsa-mir-582
- hsa-mir-589
- hsa-mir-600
- hsa-mir-611
- hsa-mir-619
- hsa-mir-627
- hsa-mir-635
- hsa-mir-641
- hsa-mir-654
- hsa-mir-662
- hsa-mir-769
- hsa-mir-935

microRNA set: Distal myopathy
